microRNA set: negative regulation of BMP signaling pathway (GO:0030514)
Species: Rattus norvegicus
Database: miEAA, GO Annotations indirect mature

microRNAs (5):
- rno-miR-34a-5p
- rno-miR-34a-3p
- rno-miR-27a-5p
- rno-miR-21-5p
- rno-miR-503-5p
